# Axl+ CD11c+ Plasmacytoid dendritic cell (CD11c+ Axl+DC), Blood

Organism: Homo sapiens
Source: CellMarker 2.0
Tissue: Blood
Condition: normal

Marker genes (7):
- CD2 (CD2 molecule): review (PMID 31156637)
- CD22 (CD22 molecule): review (PMID 31156637)
- CD33 (CD33 molecule): review (PMID 31156637)
- CD5 (CD5 molecule): review (PMID 31156637)
- HLA-DR: review (PMID 31156637)
- ITGAX (integrin subunit alpha X): review (PMID 31156637)
- SIGLEC6 (sialic acid binding Ig like lectin 6): review (PMID 31156637)

Papers: Human Dendritic Cell Subsets, Ontogeny, and Impact on HIV Infection. Frontiers in immunology 2019 (PMID 31156637)
